# regulation of DNA-templated transcription initiation

Organism: Homo sapiens
Source: miEAA, miRPathDB GO Biological process mature

microRNAs (14):
hsa-miR-203a-3p, hsa-miR-34a-5p, hsa-miR-33a-5p, hsa-miR-300, hsa-miR-34b-5p, hsa-miR-214-3p, hsa-miR-150-3p, hsa-miR-33b-5p, hsa-miR-101-3p, hsa-miR-29b-3p, hsa-miR-5003-5p, hsa-miR-145-5p, hsa-miR-200a-3p, hsa-miR-663a
